# Foxf1 (forkhead box F1) (part 1 of 2)

Organism: Mus musculus
Source: UniBind robust binding sites
Method: ChIP-seq peaks with a well-placed motif match, within 1000 bases of a transcription start site; from most of the collection's experiments

Genes with a site, most supported first (4215):
Sox17, Gm37587, Pcmtd1, ENSMUSG00000079671, Vcpip1, Gm39590, Sgk3, Prex2, Sulf1, ENSMUSG00000099183, Ncoa2, Terf1, Gm28095, Paqr8, Gm4956, Rims1, Mir30a, Mir30c-2, Gm27028, Ogfrl1, Gm28594, Phf3, Dst, 1110002O04Rik, Neurl3,
ENSMUSG00000103159, Inpp4a, ENSMUSG00000102231, Unc50, Coa5, Eif5b, Txndc9, Gm16151, Aff3, Mir6349, Gm37265, Rfx8, Gm16894, Il1r1, Gm38070, Il1rl2, ENSMUSG00000053640, ENSMUSG00000060424, Pou3f3, Gm20646, Fhl2, ENSMUSG00000099576, Tpp2, Gulp1, 4930521E06Rik,
Col5a2, Gm18303, Slc40a1, Slc39a10, Gm20118, Gm28320, Cavin2, Stat1, Mfsd6, Hecw2, Ccdc150, 4930444A19Rik, Gm37382, Spats2l, Kctd18, Aox1, Clk1, Nif3l1, ENSMUSG00000100202, Cflar, Casp8, Mpp4, ENSMUSG00000103821, Cd28, ENSMUSG00000083355,
Ino80d, Ino80dos, Eef1b2, Ndufs1, ENSMUSG00000094290, ENSMUSG00000044689, Mir6899, Gm28981, Gm28980, Plekhm3, Idh1, Lancl1, Ikzf2, ENSMUSG00000101617, ENSMUSG00000094655, Gm29358, Ctdsp1, Obsl1, Inha, Gm15181, Ap1s3, Fam124b, Cul3, Gm29125, Gm47791,
Gm36999, ENSMUSG00000113973, Gm47955, Slc19a3, Cab39, Htr2b, Gm37914, Pde6d, Cops7b, Gm38010, Chrng, Atg16l1, Usp40, Drc11, 4930434B07Rik, Rab17, Gm28382, Ankmy1, Ing5, D2hgdh, Macir, ENSMUSG00000096085, B230216N24Rik, Gm29461, Gm7160,
Gm37372, Phlpp1, Gm20753, Kdsr, Dsel, Tsn, Gm28882, Tmem37, ENSMUSG00000101386, Gm37043, Gm37551, Nckap5, Gm37510, Gm15790, Gm16081, Zp3r, Pfkfb2, Gm37163, Ctse, Gm37120, Cdk18, Lemd1, Klhdc8a, Tmcc2, Gm15849,
Nfasc, Pik3c2b, ENSMUSG00000101102, Kiss1, Gm8596, Prelp, Btg2, Gm38140, Ppp1r12b, Elf3, ENSMUSG00000054412, Csrp1, Kif21b, Gm15850, Gm24086, ENSMUSG00000097448, ENSMUSG00000104118, Gm37124, ENSMUSG00000102277, Gm26930, Nek7, Lhx9, Gm18553, ENSMUSG00000085361, Aspm,
Cfh, ENSMUSG00000087627, Hmcn1, Gm29188, ENSMUSG00000096851, Gm37671, Colgalt2, Gm15479, Dhx9, Rnasel, C230024C17Rik, Gm28286, Gm25336, A830008E24Rik, Mr1, Tor1aip1, Tor1aip2, Tor3a, Fam20b, Ralgps2, Gm37731, 4930523C07Rik, ENSMUSG00000104111, Gm37529, Gm26224,
Gm22357, Snord78, Gm22489, Gm23212, Gm50452, Snord80, ENSMUSG00000105780, Tnfsf18, Gm37638, 2810442N19Rik, Mir214, Dnm3, Vamp4, Fmo1, Fmo2, Nme7, Blzf1, Gm37184, Gm32569, Mpzl1, Gm37469, Gm7626, Styxl2, Gpa33, ENSMUSG00000103400,
Pogk, Fam78b, Gm16701, Uck2, ENSMUSG00000102909, Pbx1, Nuf2, Rgs5, Uhmk1, 4930500M09Rik, Nos1ap, Atf6, ENSMUSG00000053925, Alyref2, ENSMUSG00000091993, ENSMUSG00000094668, Dusp23, Ifi213, Ifi209, Cep170, Gm15423, Gm37519, Gm37463, Akt3, Gm37858,
Spmip3, Adss2, Cox20, ENSMUSG00000086350, Smyd3, Gm38169, Coq8a, Psen2, Gm31728, Itpkb, ENSMUSG00000055676, Gm37033, Gm36933, H3f3a, H3f3aos, ENSMUSG00000085563, Wdr26, ENSMUSG00000089429, Gm5533, Enah, Gm37542, ENSMUSG00000094807, Disp1, Taf1a, Hhipl2,
Dusp10, 1700056E22Rik, ENSMUSG00000104419, Gm23349, Gm37662, Gm37272, Gm37239, Cenpf, Ptpn14, Gm37422, Smyd2, Prox1, Prox1os, Gm38161, ENSMUSG00000102915, ENSMUSG00000100872, Sertad4, Gm15867, Utp25, Hsd11b1, Gm38118, Lamb3, 4930503O07Rik, Plxna2, Cd34,
Gm32250, Akap12, Rmnd1, Dcph1, Syne1, ENSMUSG00000096553, Myct1, Vip, Mtrf1l, ENSMUSG00000112179, Ipcef1, Gm21321, Gm48614, Ust, Sash1, Gm26674, Gm48755, ENSMUSG00000112146, 4930598N05Rik, Utrn, Phactr2, Aig1, ENSMUSG00000019865, B230364G03Rik, Gm40604,
Ect2l, Ccdc28a, ENSMUSG00000096977, Nhsl1, Gm48546, Gm33056, Map3k5, Map7, ENSMUSG00000111447, Mtfr2, Pde7b, Myb, ENSMUSG00000112397, Vnn1, Gm40614, Gm15271, Ccn2, ENSMUSG00000087400, Enpp1, Enpp3, Arg1, ENSMUSG00000112758, Akap7, Arhgap18, ENSMUSG00000064208,
Ncoa7, Hey2, Rwdd1, Calhm5, Gm47485, Tspyl1, Tspyl4, ENSMUSG00000046463, Marcks, ENSMUSG00000097742, Lama4, Tube1, Fam229b, Ccn6, Fyn, ENSMUSG00000111358, Traf3ip2os1, Cdk19, Mical1, Sesn1, ENSMUSG00000085666, Gm48671, Gm29245, Cd24a, Gm47927,
Prdm1, Gm48061, Gm5950, Gm48066, Gm35430, Grik2, Ascc3, Lilrb4a, Fam162b, Gprc6a, ENSMUSG00000112376, Gm47644, Gm47641, Asf1a, Mcm9, Gja1, Serinc1, Smpdl3a, Gcc2, Lims1, Edar, Micu1, Gm17148, ENSMUSG00000094824, Spock2,
Vsir, Pldi, Gm48086, Eif4ebp2, Col13a1, Hkdc1, Vps26a, Srgn, Pbld1, Gm7530, Jmjd1c, Gm32515, Zfp365, Rtkn2, Arid5b, ENSMUSG00000111941, Rhobtb1, Ank3, Slc16a9, ENSMUSG00000052426, Fam13c, Bicc1, ENSMUSG00000112566, 1700113B09Rik, Ube2d1,
ENSMUSG00000084622, Gucd1, Gstt2, Zfp280b, Pcnt, Slc19a1, Slx9, Pttg1ip, Sumo3, Krtap10-4, 1700009J07Rik, Aire, Hacl2, Or7a39, 2610008E11Rik, ENSMUSG00000111897, Wdr18, Tmem259, ENSMUSG00000095615, Abca7, Arhgap45, Stk11, Fam174c, Apc2, Pcsk4,
Reep6, Gadd45b, Creb3l3, Map2k2, Zbtb7a, Tjp3, ENSMUSG00000090230, Cactin, Smim24, Gm16104, Gna15, Gm47697, BC025920, Uqcc6, Nopchap1, 1500009L16Rik, Tcp11l2, Polr3b, ENSMUSG00000097309, Ric8b, Mterf2, Cry1, ENSMUSG00000112326, Syn3, 1810014B01Rik,
Igf1, Nr1h4, Anks1b, Gm47081, Rmst, Elk3, Gm17745, Mir7688, Lta4h, Amdhd1, Ccdc38, Ntn4, Usp44, Gm48126, Gm18391, Nr2c1, Tmcc3, Gm29684, Gm48874, Gm48880, Gm48427, Gm33782, Gm48505, Gm8633, Gm34574,
Dusp6, LOC118567817, ENSMUSG00000112082, Gm48085, Cep290, Rassf9, Gm15666, Gm48204, Acss3, Pawr, Gm36283, Nav3, 9230102K24Rik, Csrp2, Gm47865, Tbc1d15, Rab21, ENSMUSG00000112301, Tmem19, Tspan8, Ptprb, ENSMUSG00000112242, Lyz2, Nup107, 4933411E08Rik,
Gm37852, ENSMUSG00000112029, ENSMUSG00000112535, Gm4065, Dyrk2, ENSMUSG00000112402, Gm38403, Gm47480, Irak3, 9230105E05Rik, Wif1, Gm10741, ENSMUSG00000112871, Gm4478, ENSMUSG00000111926, Gm35696, Gm36208, Gm30539, Ctdsp2, Dtx3, F420014N23Rik, Lrp1, ENSMUSG00000040195, ENSMUSG00000087163, Zbtb39,
Rdh1, Rdh16f1, Rbms2, Rnf41, Nabp2, Gm26347, Myl6b, Mir6917, Rab5b, Pym1, Patz1, Pik3ip1, Gm12592, Gm11958, Gm11961, Emid1, Gm11963, Ccdc117, Tmed4, Ccm2, Gm11992, Sun3, Upp1, ENSMUSG00000086584, Fbxo48,
Eldr, Pno1, Dnaaf10, Gm37869, 8430419K02Rik, ENSMUSG00000104244, ENSMUSG00000103828, Meis1, ENSMUSG00000096061, Peli1, Wdpcp, Mdh1, Ehbp1, Gm12050, ENSMUSG00000092626, Zrsr1, Bcl11a, Gm12094, Eml6, Cimip6, Acyp2, Asb3, Erlec1, Cpeb4, Gm12111,
Gabrp, ENSMUSG00000086243, Tenm2, Slu7, ENSMUSG00000045877, ENSMUSG00000083662, Rnf145, Ebf1, Gm37695, Mir8100, Havcr1, Trim41, Irgm1, Gm5431, Gm12185, Tgtp1, Ifi47, Or2v1, Or2v2, Btnl9, Cnot6, ENSMUSG00000081934, Rnf130, Gm12195, Gm12200,
Zfp354b, Ube2b, Gm12204, ENSMUSG00000108218, ENSMUSG00000086395, Gm11188, Mir7671, Irf1, Carinh, Gm12223, Fnip1, Rapgef6, Lyrm7, Tnip1, Faxdc2, Irgm2, Zfp692, Zfp867, Gm12262, Rai1, Tmem11, Gm45605, B9d1, ENSMUSG00000060808, Akap10,
Specc1, Ubb, ENSMUSG00000087120, Trpv2, Lrrc75a, Mmgt2, ENSMUSG00000086674, Trim16, Cdrt4os1, Pmp22, ENSMUSG00000085113, Hs3st3b1, Gm12289, Elac2, ENSMUSG00000087058, Ndel1, Arhgef15, Slc25a35, Ctc1, Borcs6, Rnf227, Cyb5d1, Naa38, Kdm6bos, ENSMUSG00000098432,
Trp53, Sat2, Mpdu1, Mir1934, Tnfsfm13, Tnfsf12, Slc35g3, Gps2, Bacc1, Pelp1, Mink1, Slc25a11, Rnf167, Rabep1, Derl2, Nlrp1b, Gm48818, Wscd1, Pimreg, Xaf1, ENSMUSG00000105756, Haspin, Aspa, Gm28180, Hic1,
Mir3971, Inpp5k, Myo1c, Doc2b, Rph3al, Rflnb, Abr, Myo18a, Nek8, Tlcd1, Aldoc, Lyrm9, Nos2, Lgals9, ENSMUSG00000085941, Rab11fip4os1, Gm24454, Zfp207, C030013C21Rik, Tmem98, Asic2, Hnf1b, ENSMUSG00000085235, Lhx1, Znhit3,
Ppm1d, Bcas3, Bcas3os1, Bcas3os2, Tbx2, 2610027K06Rik, Mir21a, Dhx40, ENSMUSG00000096205, ENSMUSG00000098943, ENSMUSG00000105025, ENSMUSG00000099291, ENSMUSG00000104856, Septin4, Mtmr4, Supt4a, Dynll2, Dgke, Gm525, ENSMUSG00000077706, Utp18, Mbtd1, B230206L02Rik, Ankrd40, Acsf2,
Samd14, Dlx4, Zfp652, Zfp652os, Gngt2, Abi3, Gm11535, Hoxb8, Mir10a, Hoxb3os, Hoxb2, Cdk5rap3, D030028A08Rik, Mir8103, Mllt6, Pcgf2, Psmb3, Cwc25, B230217C12Rik, Fbxo47, Gm11630, Psmd3, Gm22059, Cdc6, ENSMUSG00000082344,
Krtap9-1, Odad4, Hspb9, Stat5b, Mlx, Ezh1, Becn1, ENSMUSG00000065251, Dhx8, ENSMUSG00000085594, 4930417O22Rik, Dusp3, G6pc3, Slc25a39, Gm25337, Gpatch8, ENSMUSG00000086283, Arhgap27, ENSMUSG00000085733, Gm11659, ENSMUSG00000086222, Itgb3, Cyb561, Ace3, Prr29,
Pecam1, Milr1, Polg2, Kpna2, Bptf, Prkca, Cep112os1, E030025P04Rik, ENSMUSG00000099630, ENSMUSG00000045065, Arsg, Slc16a6, ENSMUSG00000086733, ENSMUSG00000087393, Abca8b, Sox9, ENSMUSG00000087259, 4732490B19Rik, Cpsf4l, Cdc42ep4, 1700092K14Rik, Gprc5c, Cd300e, ENSMUSG00000085072, Grb2,
Wbp2, Ubald2, Gm11742, Prcd, ENSMUSG00000054418, Timp2, C1qtnf1, Cbx8, Ccdc40, Tbc1d16, Sgsh, Slc26a11, Chmp6, Gm11766, ENSMUSG00000043993, Actg1, ENSMUSG00000093264, Mir6935, Cenpx, Lrrc45, Gps1, Rfng, Csnk1d, Rab10os, Rab10,
Dnmt3a, ENSMUSG00000112271, Itsn2, Gm3625, Fkbp1b, ENSMUSG00000111975, Gm48075, 5033421B08Rik, 1700022H16Rik, Rdh14, ENSMUSG00000097627, Rpl21-ps2, Gm4804, Trib2, ENSMUSG00000097580, Gm48558, Lpin1, Gm36495, Gm20535, ENSMUSG00000066553, Mboat2, ENSMUSG00000113669, Gm47713, Mir6538, Rsad2,
Adi1, Gm48905, Sntg2, 6030469F06Rik, Cbll1, Gm29541, Bcap29, Hbp1, ENSMUSG00000112171, Atxn7l1, Efcab10, Atxn7l1os2, Gm47506, Hdac9, Gm47357, Gm34047, Gm48264, Tspan13, Ube2frt, Gm48616, Meox2, Agmo, Gm34408, Etv1, Gm47368,
Lrrn3, Gm48182, Gm15901, Gm15902, Scfd1, Npas3, Gm47552, Nfkbia, Gm22973, Gm527, Mis18bp1, Gm48060, Gm19176, Lrr1, Klhdc2, ENSMUSG00000099250, ENSMUSG00000105145, ENSMUSG00000105398, 5830428M24Rik, Cdkl1, Gm19221, Nin, ENSMUSG00000113302, Actr10, Timm9,
2700049A03Rik, ENSMUSG00000113278, Lrrc9, Ppm1a, Gm26709, Six4, Gm11042, ENSMUSG00000113031, Esr2, ENSMUSG00000112784, Zbtb1, Zbtb25, Plekhg3, Mir5135, Max, Tmem229b, Plekhh1, Rdh12, Rad51b, Zfyve26, 9430078K24Rik, Gm47752, Srsf5, ENSMUSG00000112880, ENSMUSG00000102249,
Gm47748, Acot2, ENSMUSG00000113776, Gm5436, Gm17139, Fcf1, Arel1, Nek9, Tgfb3, Gm48008, Cipc, ENSMUSG00000079036, Snw1, Adck1, Gm5655, Nrxn3, Ston2, ENSMUSG00000112598, Foxn3, Gm26839, Nrde2, Gm10432, Gm48382, Rps6ka5, Ccdc88c,
Atxn3, Slc24a4, Gm20604, Ddx24, Ifi27, Bdkrb2, Setd3, Gm16596, Wars1, Meg3, ENSMUSG00000098990, Mir3071, Mir136, Gm26912, Rcor1, Exoc3l4, 5033406O09Rik, ENSMUSG00000113088, Zbtb42, Crip2, Zfp386, Dync2i1, Rapgef5, ENSMUSG00000113259, Net1,
Akr1c14, Akr1c13, Akr1c12, ENSMUSG00000053499, ENSMUSG00000080562, Gm46401, Wdr37, Gm8784, Gm48869, Chrm3, Gm47493, Lyst, Mplkip, Sugct, Pou6f2, Vps41, ENSMUSG00000076746, Trgv5, ENSMUSG00000105715, Zkscan4, H2ac14-ps, ENSMUSG00000105238, H2bc14, H2ac15, H2bc15,
ENSMUSG00000105580, H3c11, H2ac22, ENSMUSG00000106281, H2bc22, Gm11290, Gm11292, H4c9, ENSMUSG00000104750, H4c8, Gm11335, H3c6, H2bc8, H2ac8, ENSMUSG00000104771, Gm22452, H2bc4, H2ac6, ENSMUSG00000088030, ENSMUSG00000104997, H4c3, H1f2, H3c3, H2bc3, H2ac5-ps,
ENSMUSG00000106595, H2ac4, ENSMUSG00000106203, H1f1, Gm23340, Gm11341, ENSMUSG00000085603, BC005537, ENSMUSG00000086698, Gm18881, Mir6368, 2610307P16Rik, Sox4, Gm11376, Foxq1, ENSMUSG00000087220, 1700018A04Rik, ENSMUSG00000086144, Gmds, ENSMUSG00000113965, Serpinb1a, Serpinb6b, Serpinb9, Gm47076, Tubb2b,
ENSMUSG00000088573, Gm6129, Fam50b, Gm47157, Eci2, Gm29458, ENSMUSG00000100022, ENSMUSG00000114665, Gm47753, Gm47754, ENSMUSG00000114800, ENSMUSG00000114525, Bmp6, ENSMUSG00000114866, Gm47348, ENSMUSG00000114491, Ofcc1, Tfap2a, Gcnt2, ENSMUSG00000114662, Pak1ip1, Smim13, Tmem170b, Gm10790, Edn1,
Phactr1, Ranbp9, Cd83, Gm33489, A330076C08Rik, ENSMUSG00000113492, Mylip, Gmpr, Gm47523, Fam8a1, Nup153, Gm48250, Gm22960, Dek, ENSMUSG00000114681, Rnf144b, Ninj1, Ecm2, Omd, ENSMUSG00000113737, Cltb, Grk6, Smad5, ENSMUSG00000098328, ENSMUSG00000098614,
ENSMUSG00000098732, Gkap1, Kif27, Naa35, Gm48396, Gm5084, Gm48500, Gm48812, Slc35d2, Zfp369, Zfp712, ENSMUSG00000114516, Zfp458, Zfp595, Zfp874a, Gm38307, Zfp874b, Zfp748, 9430065F17Rik, ENSMUSG00000044081, Zfp65, D030007L05Rik, 8030423J24Rik, Ndufs6, Mrpl36,
Cast, Glrx, ENSMUSG00000081816, Arsk, Skic3, Slf1, 2210408I21Rik, Nr2f1, ENSMUSG00000114639, ENSMUSG00000114522, ENSMUSG00000114554, Gm4813, Adgrv1, ENSMUSG00000114372, Mef2c, ENSMUSG00000050334, Gm55122, Mir9-2, ENSMUSG00000102969, Rasa1, Gm19139, Edil3, Hapln1, Gm37708, Ssbp2,
Msh3, Dhfr, ENSMUSG00000114823, Gm4814, Gm47155, Jmy, Gm47216, Gm48287, Tbca, Zbed3, Aggf1, F2rl2, Gm48133, Gm48609, Hexb, ENSMUSG00000097932, ENSMUSG00000114425, Gm5086, Gm48090, ENSMUSG00000114348, Gm34388, Btf3, Gm9828, Foxd1, Fcho2,
ENSMUSG00000114414, Zfp366, ENSMUSG00000097828, ENSMUSG00000104214, Gm54655, Gm47007, ENSMUSG00000114846, ENSMUSG00000064455, Gm16416, Gm47851, Nln, Sgtb, Trappc13, Trim23, Shld3, Adamts6, Gm28988, Kif2a, AI197445, Zswim6, ENSMUSG00000098836, Pde4d, ENSMUSG00000114775, Ankrd55, Slc38a9,
Gm47850, Cdc20b, ENSMUSG00000088814, Arl15, Fst, Mocs2, Itga2, Pelo, Gm10734, Fgf10, ENSMUSG00000086709, 4833420G17Rik, Gm3005, Gm16741, Rpp14, Fam107a, Gm48370, Fhit, Ptprg, Atxn7, Thoc7, ENSMUSG00000114789, Lrrc3b, B230110C06Rik, Oxsm,
Gm47794, Gm47797, Top2b, Rarb, Gm48162, Nr1d2, Rpl15, Nkiras1, Ube2e1, Kcnk16, Anxa7, Adk, Gm26660, Gm32307, Gm47920, Il17rd, ENSMUSG00000093034, Tasor, Gm18398, Wnt5a, ENSMUSG00000097002, Gm35164, Selenok, Actr8, Mustn1,
Itih1, Nisch, Tnnc1, Capn7, Sh3bp5, ENSMUSG00000089241, Ankrd28, Timm23, Parg, Ercc6, Gm49024, Ccser2, Ghitm, Nrg3os, Sh2d4b, Txndc16, Gpr137c, ENSMUSG00000115209, ENSMUSG00000115275, ENSMUSG00000086124, ENSMUSG00000115410, Mir378c, Dlgap5, Gm49302, Gm49303,
ENSMUSG00000021846, Gm49310, Gm49307, Gm6498, Otx2, Armh4, Rnase4, ENSMUSG00000114985, Ang2, Mettl17, Ndrg2, Rnase13, Gm49076, Hnrnpc, Mettl3, Trdj1, Trdd2, Traj30, Traj22, Traj21, Abhd4, Oxa1l, Lrp10, ENSMUSG00000115767, Prmt5,
Haus4, Myh7, Jph4, Pck2, Psme1, Cbln3, Khnyn, Zmym5, 2410022M11Rik, Cryl1, Ift88, Xpo4, Lats2, Fgf9, Gm33321, Phf11d, ENSMUSG00000101797, Gm47810, Spata13, Tnfrsf19, Dleu2, ENSMUSG00000102151, Gucy1b2, Fam124a, Mir6541,
Defb30, Fdft1, Gm48433, Clu, Gm38409, Dock5, ENSMUSG00000114621, Adam28, R3hcc1, ENSMUSG00000114446, Egr3, Pdlim2, Sorbs3, Gm49417, Slc39a14, Lgi3, Xpo7, Gm4251, Gm49293, Gm49295, Cysltr2, Rb1, 4933402J15Rik, Gm4278, Lcp1,
ENSMUSG00000089733, Zc3h13, 1700108F19Rik, Gm49001, Dgkh, Zfp957, Mtrf1, Kbtbd7, Gm9264, ENSMUSG00000088971, Gm34643, ENSMUSG00000114980, Ednrb, 4930432J09Rik, D130079A08Rik, 4930449E01Rik, Gm48971, Slitrk6, Slitrk5, Gm49010, Dct, Tgds, Gpr180, Sox21, Sox21os1,
Gm22379, Mbnl2, Dock9, Selenop, Card6, Ttc33, ENSMUSG00000087532, Gm16311, Dab2, Fyb1, Gm7666, Rictor, Lifr, Egflam, Ranbp3l, Nadk2, Rai14, Npr3, Gm5144, Cdh18, Retreg1, Zfp622, Ank, ENSMUSG00000115543, ENSMUSG00000115641,
Dap, Ropn1l, Gm49208, Rpl30, ENSMUSG00000115685, Osr2, Vps13b, Gm48965, Mir8097, ENSMUSG00000115127, Zfp706, Gm16137, ENSMUSG00000080408, Ncald, Gm15940, Gm35248, ENSMUSG00000115009, Azin1, Gm49077, Gm49097, ENSMUSG00000084562, Angpt1, ENSMUSG00000097805, ENSMUSG00000115563, Eif3h,
Utp23, Rad21, ENSMUSG00000115761, Gm5215, Colec10, Ccn3, Gm26684, Deptor, ENSMUSG00000101568, ENSMUSG00000047807, Zhx1, Gm29394, Ntaq1, Fbxo32, Gm15943, Klhl38, Tyw2, Trib1, Myc, ENSMUSG00000099295, Gm25628, Cyrib, ENSMUSG00000115752, ENSMUSG00000115646, Tmem71,
Tg, Gm17035, Ndrg1, ENSMUSG00000091412, St3gal1, Mir30b, Gm26621, Mir30d, Gm37296, Col22a1, Ago2, Gm7908, Dennd3, Ptp4a3, Arc, Lynx1, ENSMUSG00000100880, Ly6a, Ly6c1, Gfus, Plec, ENSMUSG00000088128, Parp10, ENSMUSG00000115946, Mroh1,
Adck5, ENSMUSG00000116145, 1110038F14Rik, Rbfox2, ENSMUSG00000116413, Ift27, Csf2rb, Gm49490, Gm36738, ENSMUSG00000097085, Nol12, Maff, Enthd1, Gm49553, Tnrc6b, Gm49512, 8430426J06Rik, Slc25a17, Xpnpep3, St13, Pmm1, Smdt1, Naga, Cyp2d22, Nfam1,
Cyb5r3, Ttll1, Parvb, Phf21b, Siral2, Gramd4, Brd1, Hdac10, Sco2, ENSMUSG00000078847, Kif21a, ENSMUSG00000109770, Prickle1, Slc38a1, Pced1b, Amigo2, Endou, Rapgef3, Hdac7, Asb8, Lalba, Fkbp11, 4930578M01Rik, Gm49478, ENSMUSG00000090500,
Larp4, Gm49474, 1110013H19Rik, Smagp, Acvrl1, Acvr1b, Krt80, ENSMUSG00000106412, Zfp740, Itgb7, Rarg, Aaas, Gm36246, Prr13, Gm4544, Atp5mc2, Mir688, Cbx5, Gm37322, ENSMUSG00000085048, Crebbp, Tfap4, 4930562C15Rik, Ubald1, Septin12,
AU021092, Carhsp1, Atf7ip2, Clec16a, Socs1, Rmi2, Txndc11, ENSMUSG00000085732, Mrtfb, Bfar, Pphln1-ps1, Abcc1, Gm49538, Prkdc, Mcm4, ENSMUSG00000077350, Ccdc116, Ydjc, Hic2, Gm49573, Slc25a1, Arvcf, ENSMUSG00000087556, Hira, Mrpl40,
B3gnt5, A930003A15Rik, ENSMUSG00000099233, Klhl6, Klhl24, Cyp2ab1, Abcc5, Alg3, Eef1akmt4, Eef1ece2, ENSMUSG00000116922, Ephb3, Gm49607, Igf2bp2, Etv5, ENSMUSG00000116847, C730014E05Rik, St6gal1, Rtp4, Gm49516, Gm24440, Lpp, P3h2, Tmem207, Ccdc50,
Mb21d2, Gm1968, Tmem44, Gm49757, Gm49756, Gm49404, ENSMUSG00000116793, Gm49712, Nrros, Tnk2, Gm26769, Itgb5, Umps, Gm15829, Kalrn, Mylk, Slc49a4, Hspbap1, Ndufb4, ENSMUSG00000084602, Tmem39a, B4galt4, 4932412D23Rik, Zbtb20, Gm9968,
Naa50, Spice1, Boc, Mir3081, Ccdc80, ENSMUSG00000062284, Gcsam, Gm17900, Dppa2, ENSMUSG00000087066, 4930542D17Rik, ENSMUSG00000095977, Nxpe3, Senp7, Abi3bp, Gm15840, Tbc1d23, Gm26019, Riox2, Crybg3, Nsun3, Epha3, Chmp2b, ENSMUSG00000092599, Gm45029,
Usp25, Mir99ahg, Gm21816, Gm37311, E330011O21Rik, Gm49590, Btg3, Gm49604, D16Ertd472e, Gm49226, ENSMUSG00000098604, Gm32865, ENSMUSG00000055972, ENSMUSG00000116885, Hunk, Paxbp1, 4931406G06Rik, Son, Gart, Smim34, Rcan1, ENSMUSG00000098983, Cbr3, Gm48978, Hlcs,
Pigp, Kcnj15, Erg, Gm6599, Get1, Sh3bgr, Igsf5, Gm49948, Mx2, ENSMUSG00000023795, Tmem242, ENSMUSG00000116691, Zdhhc14, Dynlt1f, Gm6553, Fndc1, Mpc1, Sft2d1, 4930506C21Rik, Gm49987, Prr18, 1700010I14Rik, 6530411M01Rik, Gm34684, 4930452A19Rik,
Gm16168, Gm49959, Pnldc1, Sod2, Gm49121, ENSMUSG00000116851, Fam120b, ENSMUSG00000116934, BC002059, Gm6712, Lnpep, Zfp160, Gm50433, Zfp948, Zfp760, Zfp229, Zfp944, Zfp758, 6330415G19Rik, Pkmyt1, 9530082P21Rik, Prss30, Abca3, Mlst8, Traf7,
Snord60, Rab26os, Tbl3, Rps2, Snora64, Snora78, ENSMUSG00000090101, Ift140, Cramp1, Mettl26, ENSMUSG00000118107, Gm8225, Ergic1, Atp6v0e, Crebrf, Zbtb9, Gm50253, ENSMUSG00000002250, Stk38, Srsf3, Gm16196, ENSMUSG00000117007, Cdkn1a, Mtch1, ENSMUSG00000117575,
Gm26885, Gm50245, Glo1, ENSMUSG00000092731, Rsph1, Slc37a1, ENSMUSG00000118295, Pde9a, ENSMUSG00000118157, Gm30571, Brd4, Gm26549, Wiz, Zfp871, Zfp101, Marchf2, Daxx, BC051226, Pfdn6, Wdr46, ENSMUSG00000092512, AA388235, Gm50335, Notch4, Gpsm3,
Atf6b, Ly6g6f, Ltb, Mir6973a, H2-Q4, ENSMUSG00000079505, Vars2, Gtf2h4, Dhx16, H2-T24, H2-T23, Rnf39, Zfp57, 9130008F23Rik, Cenpq, ENSMUSG00000117011, Adgrf1, Pla2g7, Slc25a27, Cyp39a1, ENSMUSG00000070209, ENSMUSG00000089849, Runx2, Cdc5l, B230354K17Rik,
F630040K05Rik, Mea1, Klhdc3, Pex39, Rpl7l1, Ccnd3, Gm20517, Bysl, Med20, Nfya, Apobec2, Unc5cl, Satb1, Efhb, Rab5a, Stap2, Hdgfl2, Plin5, Gtf2f1, ENSMUSG00000109739, Slc25a23, Tmem232, Gm49866, Ralbp1, ENSMUSG00000117335,
Ndufv2, Mir5709, Arhgap28, Gm20703, Gm49910, Spdyaos, Ypel5, Yipf4, Rasgrp3, Crim1, ENSMUSG00000117648, Strn, Cebpzos, Sos1, ENSMUSG00000117442, ENSMUSG00000117393, Zfp36l2, ENSMUSG00000096415, Thada, Dync2li1, Gm49969, 2010106C02Rik, ENSMUSG00000071036, Gm15978, 0610012D04Rik,
Calm2, ENSMUSG00000117486, ENSMUSG00000117414, Msh2, ENSMUSG00000117369, Ston1, Bambi, Gm50090, Gm50091, ENSMUSG00000084719, Map3k8, 4833419F23Rik, Gm50096, Mtpap, Svil, Gm26682, Gm50065, ENSMUSG00000063087, ENSMUSG00000080543, Gm34804, Arhgap12, ENSMUSG00000117359, Mkx, ENSMUSG00000117356, ENSMUSG00000092816,
Npc1, Cabyr, Osbpl1a, Gm49970, Impact, Gm29992, Taf4b, 4933424G05Rik, Kctd1, Garem1, Mapre2, Celf4, Lims2, Map3k2, Ercc3, ENSMUSG00000097413, Gypc, Apc, Brd8, Kif20a, Hspa9, Lrrtm2, Paip2, Gm50163, Ecscr,
ENSMUSG00000100320, Gm41693, 3222401L13Rik, Arap3, Gm23205, ENSMUSG00000099111, ENSMUSG00000099157, Gm15336, Nr3c1, ENSMUSG00000118117, Plac8l1, ENSMUSG00000117926, Dpysl3, A930012L18Rik, Trim36, Ccdc112, ENSMUSG00000118002, ENSMUSG00000117780, Ap3s1, Atg12, Sema6a, Gm50086, Gm50223, Tnfaip8, ENSMUSG00000086600,
Hsd17b4, Zfp474, Gm19466, Csnk1g3, 9330117O12Rik, Gm33732, Gm50366, AC163347.1, Gm24514, ENSMUSG00000088617, Gm23555, Lmnb1, Prrc1, Gm19500, ENSMUSG00000086607, 2210409D07Rik, ENSMUSG00000105951, Iigp1, Synpo, Mir7220, Bvht, Spink13, St8sia3os, Gm50228, Oacyl,
Grp, Gm50119, Spire1, Ldlrad4, Rnmt, Mims1, Mir145b, ENSMUSG00000110211, Tcf4, 4930503L19Rik, Stard6, Mir6357, Poli, Smad4, Mbd1, Cfap53, Smad7, Gm10532, Gm50195, Slc66a2, Ctdp1, Gm41790, Nfatc1, Gm50419, ENSMUSG00000089744,
Mrpl21, Ighmbp2, Ppp6r3, Acy3, Ndufv1, Rps6kb2, Pold4, Kdm2a, Rce1, Ctsf, LOC132660285, 4930481A15Rik, Map3k11, Pcnx3, Gm50315, Gm16538, Malat1, ENSMUSG00000098462, Gm37376, Neat1, Slc25a45, Dpf2, Gm42067, Atg2a, ENSMUSG00000052188,
Prdx5, Macrod1, Otub1, Mark2, Atl3, Plaat3, ENSMUSG00000118280, Slc22a8, Slc3a2, Gm25855, Gm25894, ENSMUSG00000108414, Stx5a, Ubxn1, Fen1, Tmem258, AW112010, Gna14, Rorb, Gm50130, Gm50136, 2410080I02Rik, ENSMUSG00000098010, Gm50299, Fxn,
Gm17800, Dock8, Smarca2, ENSMUSG00000100075, Gm9895, Ric1, A930007I19Rik, Il33, Uhrf2, ENSMUSG00000058816, Prkg1, Asah2, Sgms1, Gm50210, Gm29863, Gm50239, Fas, Lipa, Pank1, Kif20b, Gm32081, Pcgf5, Gm47735, ENSMUSG00000087579, Gm50112,
Cpeb3, Hhex, ENSMUSG00000069554, Fra10ac1, Sorbs1, Gm50132, ENSMUSG00000097740, Pik3ap1, Frat1, Frat2, Pgam1, Dnmbp, 4933403J19Rik, Cwf19l1, Sfxn3, Btrc, Fbxw4, Oga, Ldb1, Wbp1l, Neurl1a, Sh3pxd2a, Gm19557, Stn1, Slk
